# Eosinophilic Myocarditis

Organism: Mus musculus
Source: Rat Genome Database disease ontology annotations
Evidence codes: IMP mutant phenotype

Inflammation in the heart muscle that is caused by the infiltration and destructive activity of a type of white blood cell, the eosinophil. (Wikipedia)

Genes annotated directly (2):
- Icam1 (intercellular adhesion molecule 1): treatment, IMP PMID:9822282
- Itgb2 (integrin beta 2): treatment, IMP PMID:9822282

Identifier: DOID:9009184
Parent terms: is a myocarditis
